coenurosis
Homo sapiens, Harmonizome dataset DISEASES Text-mining Gene-Disease Association Evidence Scores

A parasitic helminthiasis infectious disease that involves infection by metacestode larval stage (coenurus) of Taenia multiceps or Taenia serialis. Coenuri in the skin or subcutaneous tissue present as painless nodules, which manifest on the trunk, sclera, subconjuctiva, neck, shoulders, head and limbs. Coenuri in the central nervous system may cause headache, fever, vomiting, nerve palsies, jacksonian epilepsy, pachymeningitis, obstructive or communicating hydrocephalus, and intracranial arteritis with transient hemiparesis. Coenuri in the eye cause both intraocular and orbital infections. (Human Disease Ontology, DOID_0050251)

Set type: disease
Association: gene-disease associations from automated text-mining of biomedical literature
Measurement: association by text-mining

Genes (1):
GOT2
